Organism: Caenorhabditis elegans
Source: WormBase anatomy annotations

Genes expressed here (5):
- hcp-3 (Histone H3-like centromeric protein hcp-3): uncertain, WBPaper00005281
- elt-6 (Transcription factor elt-6): WBPaper00040986; WBPaper00004833
- egl-18 (Putative transcription factor egl-18): WBPaper00004833
- nhr-2 (Nuclear hormone receptor family member nhr-2): uncertain, WBPaper00002779
- hlh-2 (Helix-loop-helix protein hlh-2): WBPaper00002826

Genes expressed here: WBPaper00040986 (24):
attf-2, C25D7.10, sma-9, nhr-171, sdz-28, rbm-26, saeg-2, nhr-49, eef-1A.1, fkh-4, lin-13, madf-10, cdc-5L, pros-1, nhr-25, dpl-1, nhr-68, die-1, ceh-21, pbrm-1, lin-26, R144.3, T22C8.3, nfyb-1

Structure: ABarppaaa
embryonic cell
Identifier: WBbt:0006736
Parent terms: is a embryonic cell
